ovarian follicle development
Homo sapiens, Harmonizome dataset GO Biological Process Annotations 2015

The process whose specific outcome is the progression of the ovarian follicle over time, from its formation to the mature structure. (Gene Ontology, GO_0001541)

Link: http://amigo.geneontology.org/amigo/term/GO:0001541
Set type: biological process

Genes (40):
- ADCYAP1 (adenylate cyclase activating polypeptide 1)
- ANG (angiogenin)
- BAX (BCL2 associated X, apoptosis regulator)
- BCL2 (BCL2 apoptosis regulator)
- BCL2L1 (BCL2 like 1)
- BMP15 (bone morphogenetic protein 15)
- CEBPB (CCAAT enhancer binding protein beta)
- CTNNA1 (catenin alpha 1)
- DMC1 (DNA meiotic recombinase 1)
- DMRTA1 (DMRT like family A1)
- EIF2B2 (eukaryotic translation initiation factor 2B subunit beta)
- EIF2B4 (eukaryotic translation initiation factor 2B subunit delta)
- EIF2B5 (eukaryotic translation initiation factor 2B subunit epsilon)
- ESR2 (estrogen receptor 2)
- FANCF (FA complementation group F)
- FANCG (FA complementation group G)
- FOXC1 (forkhead box C1)
- FOXL2 (forkhead box L2)
- ICAM1 (intercellular adhesion molecule 1)
- IMMP2L (inner mitochondrial membrane peptidase subunit 2)
- INHA (inhibin subunit alpha)
- INHBA (inhibin subunit beta A)
- INHBB (inhibin subunit beta B)
- KDR (kinase insert domain receptor)
- KIT (KIT proto-oncogene, receptor tyrosine kinase)
- KMT2B (lysine methyltransferase 2B)
- LFNG (LFNG O-fucosylpeptide 3-beta-N-acetylglucosaminyltransferase)
- MMP14 (matrix metallopeptidase 14)
- MMP19 (matrix metallopeptidase 19)
- MSH4 (mutS homolog 4)
- NOBOX (NOBOX oogenesis homeobox)
- PCYT1B (phosphate cytidylyltransferase 1B, choline)
- SOD1 (superoxide dismutase 1)
- SOHLH1 (spermatogenesis and oogenesis specific basic helix-loop-helix 1)
- SPO11 (SPO11 initiator of meiotic double strand breaks)
- STRA8 (stimulated by retinoic acid 8)
- TAF4 (TATA-box binding protein associated factor 4)
- UBE3A (ubiquitin protein ligase E3A)
- VEGFA (vascular endothelial growth factor A)
- VGF (VGF nerve growth factor inducible)
